TG(14:0/18:4(6Z,9Z,12Z,15Z)/20:5(5Z,8Z,11Z,14Z,17Z))
Homo sapiens, Harmonizome dataset HMDB Metabolites of Enzymes

Link: http://www.hmdb.ca/metabolites/HMDB42807
Set type: metabolite
Association: protein-metabolite associations by manual literature curation
Measurement: association by literature curation

Genes (34):
- APOA1 (apolipoprotein A1)
- APOA4 (apolipoprotein A4)
- APOA5 (apolipoprotein A5)
- APOB (apolipoprotein B)
- APOC3 (apolipoprotein C3)
- APOE (apolipoprotein E)
- CD36 (CD36 molecule (CD36 blood group))
- CEL (carboxyl ester lipase)
- CES1 (carboxylesterase 1)
- CETP (cholesteryl ester transfer protein)
- CPT1A (carnitine palmitoyltransferase 1A)
- CPT1B (carnitine palmitoyltransferase 1B)
- CPT2 (carnitine palmitoyltransferase 2)
- DGAT1 (diacylglycerol O-acyltransferase 1)
- DGAT2 (diacylglycerol O-acyltransferase 2)
- LIPA (lipase A, lysosomal acid type)
- LIPC (lipase C, hepatic type)
- LIPE (lipase E, hormone sensitive type)
- LIPF (lipase F, gastric type)
- LIPG (lipase G, endothelial type)
- LPL (lipoprotein lipase)
- MGLL (monoglyceride lipase)
- MOGAT1 (monoacylglycerol O-acyltransferase 1)
- MOGAT2 (monoacylglycerol O-acyltransferase 2)
- MOGAT3 (monoacylglycerol O-acyltransferase 3)
- MTTP (microsomal triglyceride transfer protein)
- P4HB (prolyl 4-hydroxylase subunit beta)
- PLB1 (phospholipase B1)
- PNLIP (pancreatic lipase)
- PNLIPRP1 (pancreatic lipase related protein 1)
- PNLIPRP2 (pancreatic lipase related protein 2 (gene/pseudogene))
- PNPLA3 (patatin like domain 3, 1-acylglycerol-3-phosphate O-acyltransferase)
- PNPLA4 (patatin like domain 4, phospholipase and triacylglycerol lipase)
- SLC27A1 (solute carrier family 27 member 1)
